Organism: Rattus norvegicus
Source: miRDB v6.0
Method: targets predicted by MirTarget, scored from 50 to 100; a score above 80 is most likely real

Predicted targets, score 80 to 90 (41):
Adcy6 Arb2a Arih1 Bsnd Ccn1 Chuk Cks2 Clta Cnksr2 Ddx3x Dnajc21 Dr1 Eif4e Enpp4 Extl2 Fam135a Fem1c Hebp1 Map1b Meis2 Mtmr4 Nudcd2 Pcdh19 Pcmtd1 Pkdcc
Ppm1d Ptpn4 Sdr16c6 Selenot Sh2b2 Slc26a1 Smco4 Tbc1d9 Tmem19 Tmem47 Tspan5 Txndc5 Ubqln2 Vsnl1 Xbp1 Xpnpep1

Predicted targets, score 90 to 100 (27):
Cpsf6, Csde1, Dusp6, E2f6, Fam20c, Fbxl3, Foxj3, Kcnab1, Lce1e, Mapre1, Matr3, Mex3b, Mob1b, Nceh1, Nr3c1, Pik3c2a, Pja2, Plcxd3, Ptgs1, Pxdn, Rap2c, Rbm25, Rer1, Sema3c, Zfp280d,
Zhx1, Zmym6

microRNA: rno-miR-181b-1-3p
